SOX12 (SRY-box transcription factor 12)
Homo sapiens, ChEA3 tissue library, lymphatic

Content: genes co-expressed with the factor in samples of this tissue

Co-expressed genes (300):
ZNF768, SCAMP4, NACC1, SCAF1, ZNF512B, CKAP4, PRKCSH, WIZ, GPC1, ZNF579, MDK, AGPAT1, PIK3R2, SH3GL1, SDF4, VARS1, PAK4, SIGMAR1, NR2F6, FZD2, MLLT1, TSR3, LTBR, PHLDA2, DAP,
CCDC9B, ZNF787, RTN4, MAGED1, SRPX2, NCLN, UBTD1, KHSRP, SEZ6L2, PPP1R14B, STRN4, MYPOP, SHC1, IRAK1, CLEC11A, CDC42EP1, ANKRD13B, COLGALT1, CENPB, ATAD3A, POPDC3, CARM1, HDGF, MGAT4B, AGRN,
HGH1, RP11-566K11.2, NMT1, FIZ1, LRRC73, EN2, AP3D1, UCHL1, C8orf82, KIAA2013, CTB-50L17.10, GPX8, KDELR1, GSK3A, AC009133.22, DBN1, ZFAND3, AKT1S1, IGFBP4, MTND6P3, MTG2, CTD-3162L10.5, CLPTM1, TAF7L, ENTREP3,
PRKACA, GBX2, SMG5, LOXL2, ZNF598, PLPPR2, ARHGAP39, SPINDOC, PTDSS2, MED25, RCN3, NT5DC2, NIBAN2, ZNF703, FAM234A, CPTP, HMGA2, SPX, FAHD1, TGFBR3L, SGTA, AC234582.2, BMP1, BOP1, B3GALT6,
CHPF, TMEM63B, NETO2, C1orf122, TRAF7, UBQLN4, EVC, PRPF19, GIPC1, P4HB, HPCAL1, MEN1, EVA1B, ZNF444, HMGA1, PPIAP9, UBALD1, RP11-443P15.2, GPR39, QPRT, RTL8B, GNB1, GNA11, PCDHGA12, FOXL1,
ADAMTS13, PCDHGC3, HIRA, STRADB, RGMB, ZC3H7B, TPRN, ITGB5, GRINA, SENP3, CLUH, BSG, CBARP, ANGPTL4, NFE2L1, RP11-80H5.5, NRSN2, BOK, SMPD1, SLC2A4RG, NOMO1, CLSTN1, AC009299.5, RP11-989E6.13, RABL6,
TTYH3, ABHD12, DOHH, BCAR1, IKBIP, OMP, PLOD3, FAM53A, OR1F1, IFNE, GPR37, BNC1, SH3RF3, CYTL1, NR2F1, MATN3, TRAP1, CCN2, NHLRC1, SERPINE1, MAP2K2, ANXA2P1, LGALS3BP, SIRPA, SCRIB,
CDC34, U2AF2, PLOD1, WDR5, MRPL4, SYDE1, MARVELD1, PLAC1, GPRIN1, PTMS, C1orf53, GPR137, ALX1, ARSI, PSMD3, TTLL12, EVA1A, FAM20C, RHBDF1, FOXL2, ERGIC1, IRX5, SCARB1, MAST2, SH3BP5L,
ITGA5, RAB11B, RAB5C, FOXP4, PIERCE1, ARHGDIA, GGH, IER5L, PIGQ, ZMYND19, GCK, TSLIG3A, THY1, C1QTNF12, NOC2L, GPSM1, ENTR1, RP11-359E7.3, CERCAM, TRIP6, TMEM158, UBFD1, GOLM1, BAG6, GALR3,
ANO7L1, PGAP6, RAB11FIP3, TRIM8, TNFRSF12A, PIP5K1C, H6PD, CTB-60B18.10, YKT6, TRAM2, CUL7, CNP, LRRC20, SLC27A4, PPDPF, LMNB2, METRN, MESP2, ENDOG, EIF3C, FAM171A2, SLC38A10, RAC3, TMEM151A, POLR3G,
ICAM5, CACTIN, FOXE3, CTXN1, HSPB1P2, CSNK1E, KLF16, SLC9A1, INF2, ARPC1A, FAM174C, FAM120A, AOX1, MGST1, SCX, ITGA3, EFNA2, PHF23, EHD2, GRIN2D, GNAI2, KRT7, EIF5A, DRD4, ARMCX2,
TRNP1, QSOX1, CHPF2, GPR62, MT2A, SHROOM1, NICOL1, LSM14B, RNF40, DUSP5P1, RTL8C, ZC3H18, PVR, HES4, PLCB3, RAD23B, F8A3, PIERCE2, TGM2, NUMBL, DNAJC11, PCDHGC5, ISG15, NEFH, FAM219A
